Relations of Homo sapiens SLC48A1 in curated interaction databases, through Pathway Commons

SLC48A1 interacts with APP (BioGRID) [PMID 21832049]; COMT (IntAct/BioGRID) [PMID 32296183]; DDX39A (BioGRID) [PMID 32393512]; EBP (IntAct) [PMID 32296183]; ELAVL1 (BioGRID) [PMID 19322201]; FXR1 (IntAct/BioGRID) [PMID 21653829]; HSP90AA4P (IntAct) [PMID 28514442]; IGHG1 (IntAct) [PMID 15174051]; LAMP1 (IntAct/BioGRID) [PMID 32296183]; LDAF1 (IntAct/BioGRID) [PMID 32296183]; MEOX2 (IntAct/BioGRID) [PMID 25416956]; NME2 (IntAct/BioGRID) [PMID 28514442, 33961781]; PHKA1 (BioGRID) [PMID 28514442]; SHANK3 (IntAct/BioGRID) [PMID 21653829]; TMEM14B (IntAct/BioGRID) [PMID 32296183]; UNC93A (IntAct/BioGRID) [PMID 32296183].